Organism: Homo sapiens
Source: Harmonizome dataset Pathway Commons Protein-Protein Interactions
Set type: interacting protein
Association: protein-protein associations from low-throughput or high-throughput protein-protein interaction data
Measurement: association by data aggregation

Genes (946):
A1CF, AARS2, AASS, ABCB7, ABCF1, ABT1, ACAD9, ACADVL, ACLY, ACOT9, ADD1, ADD3, AFG3L2, AGK, AIFM1, AIMP1, AIMP2, AKAP1, AKAP8, ALDH18A1, ALDH1B1, ALDH1L2, ALDH2, ALKBH5, ALYREF,
ANKRD30B, ANXA2, AP2A1, AP2M1, APEX1, API5, ARRB1, ASCC3, ASF1A, ASF1B, ASPH, ATAD3A, ATAD3B, ATIC, ATP5F1A, ATP5F1B, ATP5F1C, ATP5F1D, ATP5MG, ATP5PB, ATP5PD, AUH, AZU1, BANF1, BCAS2,
BCLAF1, BMS1, BPIFC, BRIX1, BRSK2, BUD23, BYSL, C19orf53, C1QBP, C8orf33, CALD1, CAMSAP3, CAPRIN1, CAVIN1, CAVIN3, CCAR1, CCDC124, CCDC59, CCDC86, CCDC88C, CCT2, CCT3, CCT4, CCT5, CCT6A,
CCT7, CDC42, CDC5L, CDK1, CELF1, CENPV, CGGBP1, CHCHD1, CHLSN, CIRBP, CKAP4, CKAP5, CLPB, CLPX, CMAS, CMSS1, CMYA5, CNBP, CNP, COBLL1, COQ8A, COX4I1, CPSF1, CPSF2, CPSF6,
CPSF7, CPT1A, CPT2, CRCP, CRYZ, CSDE1, CSNK2B, CSTF1, CSTF2, CSTF3, CTCF, CTNND1, CTSG, CUL3, CWF19L1, DAP3, DARS1, DAZAP1, DBR1, DBT, DCXR, DDB1, DDB2, DDOST, DDRGK1,
DDX1, DDX17, DDX18, DDX21, DDX27, DDX28, DDX39B, DDX3X, DDX3Y, DDX42, DDX46, DDX47, DDX5, DDX50, DDX54, DDX55, DDX56, DDX6, DECR1, DECR2, DHCR24, DHRS2, DHX15, DHX16, DHX30,
DHX37, DHX38, DHX9, DIMT1, DIS3, DIS3L2, DKC1, DLD, DNAH1, DNAJA3, DNAJC13, DNAJC9, DPY30, DR1, DRAP1, DRG1, DTYMK, DUS3L, EBNA1BP2, ECH1, ECI1, EEF1E1, EFTUD2, EHHADH, EIF2AK2,
EIF2S1, EIF2S2, EIF2S3, EIF3A, EIF3B, EIF3C, EIF3D, EIF3E, EIF3F, EIF3G, EIF3I, EIF3L, EIF3M, EIF4A1, EIF4B, EIF4E, EIF4G1, EIF4H, EIF5B, ELAVL1, ELF1, EMD, EMG1, EML4, EPB41L1,
EPB41L2, EPB41L5, EPRS1, ERAL1, ERC1, ERH, ERI1, ERLIN2, ESF1, ESRP2, ESYT1, ESYT2, ETFA, EWSR1, EXOSC1, EXOSC10, EXOSC2, EXOSC3, EXOSC4, EXOSC5, EXOSC6, EXOSC7, EXOSC8, EXOSC9, FAM120A,
FAR1, FARP1, FARS2, FARSB, FASTKD1, FASTKD2, FBL, FEN1, FGFBP1, FHOD1, FIP1L1, FLAD1, FMR1, FN1, FOXK1, FTSJ3, FUBP1, FUBP3, FUS, FXR1, G3BP1, G3BP2, GADD45GIP1, GAR1, GBF1,
GEMIN2, GEMIN5, GFAP, GLDC, GLUD1, GNL2, GNL3, GPATCH4, GPKOW, GRB7, GRPEL1, GRSF1, GRWD1, GTF2B, GTF2E1, GTF2E2, GTF2I, GTF3C1, GTF3C2, GTF3C4, GTF3C5, GTPBP1, GTPBP10, GTPBP4, GUF1,
H1-0, H1-10, H1-2, H1-3, H1-4, H1-5, H2BC12, H3-3A, H3C2, H4C6, HACD3, HADHA, HADHB, HARS1, HARS2, HDAC1, HDAC2, HDGF, HDHD5, HDLBP, HECW2, HEXIM1, HEXIM2, HK1, HKDC1,
HMGA1, HMGB1, HMGB2, HMGB3, HNF4A, HNRNPA0, HNRNPA1, HNRNPA2B1, HNRNPA3, HNRNPAB, HNRNPC, HNRNPD, HNRNPDL, HNRNPF, HNRNPH1, HNRNPH2, HNRNPH3, HNRNPK, HNRNPL, HNRNPLL, HNRNPM, HNRNPR, HNRNPU, HNRNPUL1, HNRNPUL2,
HP1BP3, HPSE, HS2ST1, HSCB, HSD17B10, HSD17B8, HSDL2, HSPA1B, HSPA8, HSPA9, HSPD1, IARS1, IGF2BP1, IGF2BP2, IGF2BP3, IK, ILF2, ILF3, IMMT, IMP3, IMPDH2, INTS10, INTS13, INTS14, INTS15,
INTS3, IQGAP1, ISCA1, ISY1, KARS1, KBTBD6, KBTBD7, KCTD12, KHDRBS1, KHSRP, KIF2A, KIFC1, KLF16, KPNA2, KPNB1, LAD1, LAMA5, LARP1, LARP1B, LARP4, LARP4B, LARS1, LDHA, LETM1, LIG3,
LIN28B, LLGL1, LONP1, LRPPRC, LRRC47, LRRC59, LSM1, LSM14A, LSM14B, LSM2, LSM3, LSM4, LSM6, LSM7, LUC7L, LUC7L2, LUC7L3, LYAR, LYZ, MAGT1, MALSU1, MAP4, MAP4K4, MARCKS, MARCKSL1,
MARK2, MARS1, MATR3, MAZ, MCAT, MCCC2, MCM3, MCM5, MCU, ME2, METTL1, METTL16, METTL17, MGME1, MGMT, MICU1, MICU2, MMAB, MMUT, MNDA, MOGS, MORF4L2, MOV10, MPG, MPHOSPH10,
MPO, MRM1, MRM3, MRPL1, MRPL10, MRPL11, MRPL12, MRPL13, MRPL14, MRPL15, MRPL16, MRPL17, MRPL18, MRPL19, MRPL2, MRPL20, MRPL21, MRPL22, MRPL24, MRPL27, MRPL28, MRPL3, MRPL32, MRPL37, MRPL39,
MRPL4, MRPL40, MRPL41, MRPL43, MRPL44, MRPL45, MRPL46, MRPL47, MRPL48, MRPL49, MRPL50, MRPL51, MRPL54, MRPL55, MRPL58, MRPL9, MRPS10, MRPS11, MRPS12, MRPS14, MRPS15, MRPS16, MRPS17, MRPS18A, MRPS18B,
MRPS2, MRPS21, MRPS22, MRPS23, MRPS24, MRPS25, MRPS26, MRPS27, MRPS28, MRPS30, MRPS31, MRPS34, MRPS35, MRPS5, MRPS6, MRPS7, MRPS9, MRRF, MRTO4, MSH2, MSH3, MSH6, MSI2, MTDH, MTG1,
MTHFD1, MTHFD1L, MTIF2, MTM1, MTPAP, MTRES1, MTREX, MYBBP1A, NAA38, NACA, NAP1L1, NARS1, NARS2, NAT10, NCAPD3, NDUFA13, NDUFA9, NDUFAF3, NDUFS1, NDUFS2, NDUFS3, NDUFS8, NDUFV1, NELFA, NELFB,
NELFCD, NELFE, NFATC2IP, NFKB2, NFKBIA, NGRN, NIPSNAP1, NME1, NME2, NME4, NMT1, NOA1, NOB1, NOC2L, NOC3L, NOC4L, NOLC1, NOM1, NONO, NOP14, NOP16, NOP2, NOP53, NOP56, NOP9,
NPLOC4, NRF1, NSMAF, NSUN2, NSUN4, NUCLEOLIN, NUDT21, NUP155, NUSAP1, NXF1, OAT, OBSL1, OXA1L, P4HB, PABPC1, PABPC4, PABPN1, PARP1, PARP2, PARS2, PATL1, PATZ1, PBXIP1, PCBP1, PCBP2,
PCBP3, PCCB, PDF, PDK3, PECR, PEG10, PEG3, PES1, PGAM5, PGD, PHB1, PHB2, PI4KB, PIP4K2A, PKP3, PLCD3, PLK1, PLOD1, PLRG1, PMPCA, PMPCB, PNKP, PNN, PNO1, PNPLA6,
PNPT1, POLD1, POLDIP2, POLDIP3, POLG, POLG2, POLR1A, POLR1C, POLR1D, POLR1G, POLR2B, POLR2C, POLR2E, POLR2H, POLR3A, POLR3B, POLR3C, POLR3D, POLR3E, POLR3F, POP1, POP4, POP5, POU2F1, PPP1CA,
PPP1R10, PRDX4, PRDX5, PRKCI, PRKDC, PRMT1, PRORP, PRP4K, PRPF19, PRPF3, PRPF31, PRPF4, PRPF6, PRPF8, PRRC2A, PSIP1, PSPC1, PTBP1, PTBP3, PTCD1, PTCD3, PTRH2, PUF60, PUM3, PUS1,
PUS7, PUSL1, PWP2, PYCR2, QARS, QKI, RALY, RAMAC, RARS1, RARS2, RBBP4, RBFA, RBM10, RBM12, RBM14, RBM15, RBM19, RBM22, RBM26, RBM27, RBM28, RBM3, RBM39, RBM42, RBMS1,
RBMX, RCC1, RCC1L, RCC2, RECQL, REPIN1, RFC1, RFC2, RFC3, RFC4, RFC5, RNASE3, RNASEH1, RNMT, RPA1, RPA2, RPA3, RPL10, RPL15, RPL17, RPL18, RPL19, RPL21, RPL22, RPL23,
RPL23A, RPL24, RPL26, RPL26L1, RPL27, RPL27A, RPL3, RPL31, RPL32, RPL34, RPL35, RPL35A, RPL36, RPL36A, RPL37, RPL38, RPL4, RPL5, RPL6, RPL7A, RPL8, RPLP2, RPN1, RPP30, RPP38,
RPS10, RPS11, RPS12, RPS13, RPS14, RPS15, RPS15A, RPS17, RPS18, RPS2, RPS21, RPS23, RPS24, RPS25, RPS26, RPS27, RPS28, RPS29, RPS3, RPS3A, RPS4X, RPS4Y1, RPS4Y2, RPS6, RPS7,
RPS8, RPS9, RPSA, RPUSD2, RPUSD3, RPUSD4, RRP12, RRP1B, RSL1D1, RTCA, RTCB, RTRAF, RUVBL1, RXRB, SARS2, SART1, SATB1, SCAF4, SDAD1, SDHA, SEC31B, SERBP1, SET, SF1, SF3A1,
SF3A3, SF3B1, SF3B2, SF3B3, SF3B5, SFPQ, SFXN1, SGPL1, SHMT2, SIRT7, SLC1A3, SLC25A1, SLC25A10, SLC25A11, SLC25A12, SLC25A13, SLC25A18, SLC25A3, SLC25A4, SLC25A5, SLC25A6, SLC27A2, SLC3A2, SLIRP, SLTM,
SMARCAL1, SMARCC1, SMC3, SMU1, SMURF2, SND1, SNRNP200, SNRNP70, SNRPA, SNRPA1, SNRPB2, SNRPC, SNRPD1, SNRPD2, SNRPD3, SNRPE, SOX15, SPATS2L, SPI1, SREK1, SRP14, SRP9, SRPK1, SRPRA, SRPRB,
SRRT, SRSF1, SRSF11, SRSF2, SRSF3, SRSF4, SRSF5, SRSF6, SRSF7, SRSF9, SSB, SSBP1, SSR1, SSR4, SSRP1, STAU1, STOML2, STRAP, STRBP, SUB1, SUCLA2, SUPT16H, SUPT5H, SUPV3L1, SYNCRIP,
SYNE1, TAF15, TARDBP, TARS2, TBL2, TCEANC2, TCP1, TEFM, TFAM, TFB1M, TFB2M, TFPI, THNSL1, THRAP3, THUMPD1, TIA1, TIAL1, TIMM21, TJP1, TJP2, TMEM160, TMEM214, TMLHE, TMPO, TOE1,
TOP1, TOX4, TRA2A, TRA2B, TRIM25, TRIM28, TRIM56, TRMT10C, TRMT112, TRMT2A, TRMT6, TRMT61A, TRMT61B, TRUB2, TSLIG2, TSLIG3A, TSLIG3B, TSLIG3C, TSN, TSR1, TTK, TUBA1C, TUBB, TUFM, TWNK,
TXN, U2AF1, U2AF2, U2SURP, UBA52, UBAP2L, UBC, UFL1, UHRF1, UPF1, UQCRC1, UQCRC2, UQCRFS1, USP10, USP39, USP7, UTP14A, UTP23, UTP3, VARS2, VDAC1, VDAC3, WDR36, WDR5, XPA,
XRCC1, XRCC5, XRCC6, XRN2, YARS2, YBX1, YBX3, YME1L1, YTHDF1, YTHDF2, YTHDF3, YWHAQ, ZC2HC1A, ZC3H15, ZC3H4, ZC3HAV1, ZCCHC3, ZFP91, ZNF326, ZNF787, ZRANB2

Gene list: POLRMT
polymerase (RNA) mitochondrial (DNA directed). This gene encodes a mitochondrial DNA-directed RNA polymerase. The gene product is responsible for mitochondrial gene expression as well as for providing RNA primers for initiation of replication of the mitochondrial genome. Although this polypeptide has the same function as the three nuclear DNA-directed RNA polymerases, it is more closely related to RNA polymerases of phage and mitochondrial polymerases of lower eukaryotes. [provided by RefSeq, Jul 2008] (NCBI Entrez Gene Database, 5442)
Link: http://www.ncbi.nlm.nih.gov/gene/5442
